PMC5863502 F1
Homo sapiens, Enrichr library PFOCR Pathways 2023

Study: PMC5863502
Set type: genes read from a pathway figure of a published paper
Resource: https://pfocr.wikipathways.org/

Genes (10):
- MAVS (mitochondrial antiviral signaling protein)
- MPC1 (mitochondrial pyruvate carrier 1)
- STAT2 (signal transducer and activator of transcription 2)
- TRAF6 (TNF receptor associated factor 6)
- IFNA1 (interferon alpha 1)
- TLR3 (toll like receptor 3)
- IRF3 (interferon regulatory factor 3)
- IFNE (interferon epsilon)
- CXCL10 (C-X-C motif chemokine ligand 10)
- TYK2 (tyrosine kinase 2)
